Organism: Homo sapiens
Source: ChIP-Atlas target genes
Method: ChIP-seq peaks within 1 kb of the transcription start site, averaged over public experiments; at most 1,000 genes are listed

Genes ranked by mean peak score (164):
GINS3, RFX1, CEACAM19, DNAJB4, CASC3, JMJD1C, WDR74, STAT6, NCF2, TEX19, CYP4F11, OPLAH, POLR2J3, AGPAT5, USP17L5, USP17L30, USP17L29, USP17L28, USP17L27, USP17L26, USP17L25, USP17L24, NDUFAB1, NPAS4, GBA1,
PPP4R3A, WASF2, MTRNR2L2, DDAH2, SPDYE14, SPDYE10, SEC24C, NAGLU, SPACA6, ZNF829, ZNF568, ATP6V1G1, GPR137, SIRT4, COL6A1, ZNF527, ITGB3BP, EFCAB7, TBX6, MPPED1, ZNF790, SCAMP3, NADSYN1, ZNF233, ZSCAN31,
AMBRA1, CUL7, PGS1, PAXBP1, ZNF383, CMIP, ZNF260, PTPRU, CIC, ZNF566, SOX8, LMF1, PLK5, SPRING1, RNFT2, RAD23A, EXOSC6, SLC2A12, LZTR1, SCN4A, CPPED1, BCL9, RASD2, ZNF773, TYW2,
GTPBP3, ANO8, YAP1, ARFGEF2, GAGE8, GAGE2E, GAGE2D, GAGE13, STK40, CA11, ASPHD1, PKM, ZNF850, SPSB1, TTC1, USP17L15, SF3A3, NME1-NME2, NME1, SCN1B, RPLP1, HTR5A, ZNF571, ZNF540, EPHX4,
ADAR, TMEM98, ECE1, ACTN2, UBE3B, LTN1, NRSN2, COQ8B, CEP192, ZBTB45, UBE2L3, STRIP1, LGR6, CCN1, THOC3, PLA2G7, CATSPERG, UBE2QL1, GLIS2, ZYG11B, SUPT7L, SLC4A1AP, ZNF529, RAB7B, ESPNL,
ASGR2, ZNF345, RASGRF2, PPIL2, CCDC59, BTN3A2, WSCD1, TMEM114, PROX1, ARSA, NECAB2, H2BC5, ADGRG1, PCGF3, ZKSCAN2, POLDIP3, CHUK, PSMD8, MCIDAS, SMAP2, CASP7, ZNF471, ERMAP, ADAMTS10, SSBP1,
DGCR8, AJUBA, SLC35E2B, SELL, PCSK1N, MUC1, ZSCAN25, NFIX, DPF1, ZSCAN22, H2BC26, H2AC25, PLD3, C19orf47

Factor: ZNF23 (zinc finger protein 23)
